regulation of protein localization to chromatin
Homo sapiens, Gene Ontology annotations

Any process that modulates the frequency, rate or extent of protein localization to chromatin.

Identifier: GO:1905634
Synonyms: regulation of protein localisation to chromatin
Parent terms: is a regulation of protein localization
Regulates: regulates protein localization to chromatin
Child terms with annotated genes: negative regulation of protein localization to chromatin (11); positive regulation of protein localization to chromatin (3)
Aspect: biological process
Evidence codes: IDA direct assay

Genes annotated directly (3):
- SETD2 (SET domain containing 2, histone lysine methyltransferase): involved in, IDA PMID:24843002
- VCP (valosin containing protein): involved in, IDA PMID:32152270
- VCPIP1 (valosin containing protein interacting protein 1): involved in, IDA PMID:32649882

Further genes annotated to more specific terms (11):
SPI1 JAK2 PIAS4 RNF4 SIRT6 CDK2 CDK9 PRKACA LNCPRESS1 AURKB VRK1
